# TG(18:3(6Z,9Z,12Z)/22:2(13Z,16Z)/20:3n6)

Organism: Homo sapiens
Source: Harmonizome dataset HMDB Metabolites of Enzymes
Set type: metabolite
Association: protein-metabolite associations by manual literature curation
Measurement: association by literature curation

Genes (34):
- MOGAT3 (monoacylglycerol O-acyltransferase 3)
- APOA4 (apolipoprotein A4)
- LPL (lipoprotein lipase)
- MOGAT1 (monoacylglycerol O-acyltransferase 1)
- APOE (apolipoprotein E)
- LIPF (lipase F, gastric type)
- CPT2 (carnitine palmitoyltransferase 2)
- LIPG (lipase G, endothelial type)
- PNLIPRP2 (pancreatic lipase related protein 2 (gene/pseudogene))
- LIPC (lipase C, hepatic type)
- CPT1B (carnitine palmitoyltransferase 1B)
- LIPE (lipase E, hormone sensitive type)
- CD36 (CD36 molecule (CD36 blood group))
- CETP (cholesteryl ester transfer protein)
- PNLIPRP1 (pancreatic lipase related protein 1)
- MTTP (microsomal triglyceride transfer protein)
- APOB (apolipoprotein B)
- PNPLA4 (patatin like domain 4, phospholipase and triacylglycerol lipase)
- SLC27A1 (solute carrier family 27 member 1)
- APOA5 (apolipoprotein A5)
- CPT1A (carnitine palmitoyltransferase 1A)
- DGAT1 (diacylglycerol O-acyltransferase 1)
- MGLL (monoglyceride lipase)
- MOGAT2 (monoacylglycerol O-acyltransferase 2)
- PNLIP (pancreatic lipase)
- DGAT2 (diacylglycerol O-acyltransferase 2)
- CEL (carboxyl ester lipase)
- P4HB (prolyl 4-hydroxylase subunit beta)
- PLB1 (phospholipase B1)
- APOA1 (apolipoprotein A1)
- PNPLA3 (patatin like domain 3, 1-acylglycerol-3-phosphate O-acyltransferase)
- LIPA (lipase A, lysosomal acid type)
- APOC3 (apolipoprotein C3)
- CES1 (carboxylesterase 1)

Link: http://www.hmdb.ca/metabolites/HMDB53127
